Organism: Rattus norvegicus
Source: Gene Ontology annotations
Aspect: molecular function
Evidence codes: IBA biological aspect of ancestor; IEA electronic annotation; ISO sequence orthology; ISS sequence or structural similarity

Genes annotated directly (6):
- Fxn (frataxin): enables, IEA; ISS; ISO
- Fth1 (ferritin heavy chain 1): enables, IEA; ISS; ISO
- Heph (hephaestin): enables, IEA; ISS; IBA; ISO
- Cp (ceruloplasmin): enables, IEA; ISS; ISO
- Hephl1 (hephaestin-like 1): enables, IEA; IBA; ISO
- Ftmt (ferritin mitochondrial): enables, IEA; ISO

Genes annotated directly: enables, IEA (9):
- ENSRNOG00000065765
- Ftdc2 (ferritin domain containing 2)
- Fth1l1 (ferritin heavy chain 1 like 1)
- Fthl17a (ferritin, heavy polypeptide-like 17, member A)
- Fthl17b (ferritin, heavy polypeptide-like 17, member B)
- Fthl17cl1 (ferritin, heavy polypeptide-like 17, member C like 1)
- Fthl17fl (ferritin, heavy polypeptide-like 17, member F like)
- LOC120099305 (ferritin heavy chain-like)
- RGD1560203 (similar to ferritin heavy polypeptide-like 17)

GO term: ferroxidase activity
Catalysis of the reaction: 4 Fe2+ + 4 H+ + O2 = 4 Fe3+ + 2 H2O.
Identifier: GO:0004322
Parent terms: is a oxidoreductase activity, acting on metal ions, oxygen as acceptor
